Organism: Mus musculus
Source: CellMarker 2.0
Tissue: Prefrontal cortex
Condition: normal

Marker genes (5):
- Cldn5 (claudin 5): experiment (PMID 33177708)
- Flt1 (FMS-like tyrosine kinase 1): experiment (PMID 31519873)
- Ly6a (lymphocyte antigen 6 family member A): experiment (PMID 35245111)
- Ly6c1 (lymphocyte antigen 6 family member C1): experiment (PMID 35245111)
- Slco1a4 (solute carrier organic anion transporter family, member 1a4): experiment (PMID 35245111)

Cell type: Endothelial cell, Prefrontal cortex
Cell Ontology: CL:0000115
Papers: Cell type-specific transcriptional programs in mouse prefrontal cortex during adolescence and addiction. Nature communications 2019 (PMID 31519873) | Persistent transcriptional programmes are associated with remote memory. Nature 2020 (PMID 33177708) | Cell type-specific mechanism of Setd1a heterozygosity in schizophrenia pathogenesis. Science advances 2022 (PMID 35245111)
